REST_Panc1_hg19_3
Homo sapiens, Harmonizome dataset ENCODE Transcription Factor Binding Site Profiles

Set type: transcription factor binding site profile
Association: gene-transcription factor binding site profile associations by binding of transcription factor near transcription start site of gene in cell line
Measurement: transcription factor DNA-binding by ChIP-seq

Genes (411):
ACSL6 ACTG1 ACTL6B ACTN4 ADCYAP1 ADM AHCTF1 ALK AMER3 ANK1 ANKHD1 ANKHD1-EIF4EBP3 ANKRD13B ANKRD34C AP3B2 AP4M1 ASPHD1 ATP5MC3 ATP6V1B2 B3GALT4 BARHL1 BCR BDNF BICDL1 BORCS8
BORCS8-MEF2B BRINP1 BRSK2 BSN BSN-DT BSX C19orf73 C2CD4A C8orf82 CA10 CABP1 CACNG2 CACNG3 CALB1 CALCOCO2 CAMK2N2 CAMKV CARMIL3 CARTPT CASKIN2 CBX3 CELF3 CELF4 CELF6 CELSR3
CEMIP CEP15 CHAT CHGA CHGB CHMP6 CHPF CHRNB2 CLVS1 CNGA3 CNTN2 CNTNAP2 COL5A3 COX7C COX8A CPLX1 CPLX2 CPLX3 CPNE1 CPNE4 CPNE9 CRH CRIP2 CTNNA2 CTXN2
CYB5R4 CYC1 DAPK3 DBX1 DDX39B DHX57 DIABLO DIRAS1 DISP2 DISP3 DNER DNMT3A DPH2 DPYSL2 DPYSL4 DRD2 DUSP1 DUT ECSIT EEF1A1 EEF2 ELOVL2 ENO1 ENO1-AS1 EPHA10
EXOSC3 FAM24A FBXL15 FBXL16 FBXO15 FGF18 FOXN4 FSCN1 FSTL4 FSTL5 FTL GABBR2 GABRD GABRG2 GDAP1 GDAP1L1 GJA10 GLRA1 GMEB1 GNG4 GOLGA7B GPR158 GPR6 GPR78 GPRIN1
GRIN2A GRM1 GRM2 GRM4 GSX1 GUCY1A2 H2AC6 H2AX H2BC4 H3-3B H4C5 HBA2 HBE1 HBG1 HBG2 HCN1 HCN2 HCN3 HDAC3 HES1 HES3 HHATL HMGN2 HNRNPA2B1 HNRNPH3
HPCA HRH3 HS3ST2 HSP90AB1 HTR1A HTR5A IGHMBP2 INA INSM2 IPO7 KCNB1 KCNC1 KCNH4 KCNH6 KCNK12 KCNK3 KCNS2 KMT2E L1CAM LHFPL4 LHFPL5 LHX3 LINC00273 LOC100506023 LOC729911
LRP11 LRP6 LRRC24 LRSAM1 MANEAL MAPK11 MAPK8IP1 MAPK8IP2 MARCHF4 MATCAP1 MCL1 MCM7 MGAT5B MIR1224 MIR1253 MIR1257 MIR132 MIR150 MIR212 MIR3648-1 MIR3656 MIR3687-1 MIR3912 MIR663A MIR663B
MIR7-3 MIR7-3HG MMP24 MORN2 MRPL21 MRPL3 MST1P2 MTRNR2L1 MYO1A NALF2 NAT9 NDUFAF1 NEAT1 NEFH NLRP6 NMBR NMNAT2 NPAS4 NPDC1 NPM1 NPPB NRSN1 NSG2 NTSR2 NXPH1
NYAP2 OAZ1 OGDHL OTOP3 PABPC1 PAQR4 PAXBP1-AS1 PBLD PCSK1 PDE6D PIK3R3 PKM PLEKHG2 PNMA2 POLR2I POU4F3 PPFIA3 PPM1E PPM1L PRDX6 PRG3 PRLHR PRMT8 PRUNE2 PSD
PTPRN PTPRN2 PTPRT PTRH2 QSOX2 RAB37 RAB39A RAB3C RBM12 RBM45 RBMX RELL2 RESP18 REST RFX4 RFXANK RHPN2 RIC3 RIMKLA RIMS2 RNF213 RNFT1 ROCK1P1 RPH3A RPL11
RPL12 RPL19 RPL23 RPL27 RPL28 RPL30 RPL36 RPL37 RPL37A RPL5 RPL8 RPLP0 RPLP1 RPS11 RPS12 RPS16 RPS2 RPS20 RPS23 RPS24 RPS25 RPS3 RPS4X RPS6 RTN2
RUNDC3A SARM1 SCAMP5 SCG2 SCG3 SCGN SCHIP1 SCN3B SCRT1 SCRT2 SEC14L5 SEZ6 SEZ6L2 SKOR1 SLC25A13 SLC35G2 SLC38A12 SLC39A3 SLC6A5 SLC7A14 SLC8A2 SMPD3 SNAP25 SNHG5 SNHG9
SNORA21 SNORA31 SNORA33 SNORA64 SNORA65 SNORA78 SNORD100 SNORD101 SNORD15A SNORD15B SNORD33 SNORD34 SNORD35A SNORD35B SNORD37 SNORD38A SNORD38B SNORD46 SNORD49A SNORD49B SNORD50A SNORD50B SNORD54 SNORD55 SNORD61
SNORD65 SNORD72 SNTG1 SPATS2L SPIRE2 SRRM3 SRSF7 SST STMN2 STMN3 STXBP5L SUPT5H SVOP SYN1 SYNDIG1L SYNJ1 SYP SYT14 SYT5 TAF4 TAF5 TAOK3 TBCB TIGD3 TIMM21
TIMM50 TMEM121B TMEM151B TMEM179 TMEM181 TMEM196 TMEM198 TMEM229A TMEM238 TMSB10 TPH2 TPT1 TRAPPC4 TRIM67 TSEN54 TTC9B TUBA1B TUBB4B UBA2 UNC13A UNC80 UQCRHL UQCRQ VGF VIM
VMP1 VSTM2L VSX1 VTRNA1-1 VWC2L WDR74 XKR7 YIF1A ZBED5 ZG16B ZNF579
